# E2F4 (E2F transcription factor 4) (part 2 of 2)

Organism: Homo sapiens
Source: TFLink, small-scale evidence

Targets, continued:
- HNF4A: inferred by curator [TRED]; PMID 17202159
- TYMS: chromatin immunoprecipitation assay, inferred by curator [GTRD, HTRI, ORegAnno, PAZAR, ReMap, TRED]; PMID 29126285, 26578589, 11799066, 18971253, 27924024, 17202159 and 1 more
- PARK7: chromatin immunoprecipitation assay, inferred by curator [GTRD, ORegAnno, PAZAR, ReMap, TRED]; PMID 29126285, 26578589, 18971253, 27924024, 17202159
- LOC102724560: inferred by curator [TRED]; PMID 17202159
- MCM3: chromatin immunoprecipitation array, chromatin immunoprecipitation assay, inferred by curator [GTRD, HTRI, ORegAnno, PAZAR, ReMap, TRED]; PMID 29126285, 26578589, 18971253, 27924024, 17531812, 17202159 and 1 more
- USP25: chromatin immunoprecipitation assay, inferred by curator [GTRD, ORegAnno, PAZAR, ReMap, TRED]; PMID 29126285, 26578589, 18971253, 27924024, 17202159
- GNPTG: chromatin immunoprecipitation assay, inferred by curator [GTRD, ORegAnno, PAZAR, ReMap, TRED]; PMID 29126285, 26578589, 18971253, 27924024, 17202159
- SLC35F6: chromatin immunoprecipitation array, chromatin immunoprecipitation assay, inferred by curator [GTRD, HTRI, ORegAnno, PAZAR, ReMap, TRED]; PMID 29126285, 26578589, 18971253, 27924024, 17531812, 17202159 and 1 more
- SH3BGR: chromatin immunoprecipitation assay, inferred by curator [GTRD, ORegAnno, PAZAR, ReMap, TRED]; PMID 29126285, 26578589, 18971253, 27924024, 17202159
- KLHL21: chromatin immunoprecipitation assay, inferred by curator [GTRD, ORegAnno, PAZAR, ReMap, TRED]; PMID 29126285, 26578589, 18971253, 27924024, 17202159
- HTRA1: inferred by curator [TRED]; PMID 17202159
- HCFC1: chromatin immunoprecipitation assay, inferred by curator [GTRD, ReMap, TRRUST]; PMID 29126285, 29087512, 14532282, 27924024
- ADARB1: chromatin immunoprecipitation array, chromatin immunoprecipitation assay, inferred by curator [GTRD, HTRI, ORegAnno, PAZAR, ReMap, TRED]; PMID 29126285, 26578589, 18971253, 27924024, 17531812, 17202159 and 1 more
- PEG10: inferred by curator [TRRUST]; PMID 29087512, 18625225
- SMARCA4: chromatin immunoprecipitation assay, inferred by curator [GTRD, ORegAnno, PAZAR, ReMap, TRED]; PMID 29126285, 26578589, 18971253, 27924024, 17202159
- POLR3D: chromatin immunoprecipitation assay, inferred by curator [GTRD, ReMap, TRED]; PMID 29126285, 27924024, 17202159
- ZNF267: chromatin immunoprecipitation assay, inferred by curator [GTRD, ORegAnno, PAZAR, ReMap, TRED]; PMID 29126285, 26578589, 18971253, 27924024, 17202159
- HMGB1: chromatin immunoprecipitation array, chromatin immunoprecipitation assay, inferred by curator [GTRD, HTRI, ORegAnno, PAZAR, ReMap, TRED]; PMID 29126285, 26578589, 18971253, 27924024, 17531812, 17202159 and 1 more
- CALM1: chromatin immunoprecipitation array, chromatin immunoprecipitation assay, inferred by curator [GTRD, HTRI, ORegAnno, PAZAR, ReMap, TRED]; PMID 29126285, 26578589, 18971253, 27924024, 17531812, 17202159 and 1 more
- CDC25A: chromatin immunoprecipitation assay, inferred by curator [GTRD, ORegAnno, PAZAR, ReMap, TFactS_via_DoRothea, TRED]; PMID 11799067, 29126285, 26578589, 22761861, 18971253, 27924024 and 1 more
- SLC25A4: chromatin immunoprecipitation assay, inferred by curator [GTRD, ORegAnno, PAZAR, ReMap, TRED]; PMID 29126285, 26578589, 18971253, 27924024, 17202159
- BORA: chromatin immunoprecipitation array, chromatin immunoprecipitation assay, electrophoretic mobility shift assay, inferred by curator [GTRD, HTRI, ORegAnno, PAZAR, ReMap]; PMID 29126285, 26578589, 15033491, 18971253, 27924024, 17531812 and 1 more
- FST: chromatin immunoprecipitation assay, inferred by curator [GTRD, ORegAnno, PAZAR, ReMap, TRED]; PMID 29126285, 26578589, 18971253, 27924024, 17202159
- PSMA7: chromatin immunoprecipitation assay, inferred by curator [GTRD, ReMap, TRED]; PMID 29126285, 27924024, 17202159
- TOP2A: chromatin immunoprecipitation assay, inferred by curator [GTRD, ORegAnno, PAZAR, ReMap, TRED]; PMID 29126285, 26578589, 18971253, 27924024, 17202159
- PRKDC: chromatin immunoprecipitation assay, inferred by curator [GTRD, ReMap, TRED]; PMID 29126285, 27924024, 17202159
- VPS4A: chromatin immunoprecipitation assay, inferred by curator [GTRD, ORegAnno, PAZAR, ReMap, TRED]; PMID 29126285, 26578589, 18971253, 27924024, 17202159
- MYC: chromatin immunoprecipitation assay, inferred by curator [FANTOM4_via_DoRothEA, GTRD, KEGG_via_DoRothEA, ORegAnno, PAZAR, ReMap, TRED, TRRUST]; PMID 29126285, 27899662, 17132729, 26578589, 20211142, 18971253 and 5 more
- POLE3: chromatin immunoprecipitation assay, inferred by curator [GTRD, ReMap, TFactS_via_DoRothea]; PMID 22761861, 29126285, 27924024, 16403426
- FDFT1: chromatin immunoprecipitation array, chromatin immunoprecipitation assay, inferred by curator [GTRD, HTRI, ORegAnno, PAZAR, TRED]; PMID 26578589, 18971253, 27924024, 17531812, 17202159, 22900683
- NEK2: chromatin immunoprecipitation array, chromatin immunoprecipitation assay, inferred by curator [GTRD, HTRI, ORegAnno, PAZAR, ReMap, TRED]; PMID 29126285, 26578589, 18971253, 27924024, 17531812, 17202159 and 1 more
- MAD2L1: chromatin immunoprecipitation array, chromatin immunoprecipitation assay, inferred by curator [GTRD, HTRI, ORegAnno, PAZAR, ReMap, TRED]; PMID 29126285, 26578589, 18971253, 27924024, 17531812, 17202159 and 1 more
- DIRAS3: chromatin immunoprecipitation assay, inferred by curator [HTRI, TFactS_via_DoRothea, TRRUST]; PMID 16638845, 16757345, 22761861, 16158053, 29087512, 22900683 and 1 more
- CALM2 (calmodulin 2): chromatin immunoprecipitation array, chromatin immunoprecipitation assay, inferred by curator [GTRD, HTRI, ORegAnno, PAZAR, ReMap, TRED]; PMID 29126285, 26578589, 18971253, 27924024, 17531812, 17202159 and 1 more
- H2AC18;H2AC19: inferred by curator [TRED]; PMID 17202159
- AKR7A2: chromatin immunoprecipitation assay, inferred by curator [GTRD, ORegAnno, PAZAR, ReMap, TRED]; PMID 29126285, 26578589, 18971253, 27924024, 17202159
- TERT: chromatin immunoprecipitation assay, inferred by curator [GTRD, ORegAnno, PAZAR, ReMap, TRED]; PMID 29126285, 26578589, 18971253, 27924024, 17202159
- CREG1: chromatin immunoprecipitation assay, inferred by curator [GTRD, ORegAnno, PAZAR, ReMap, TRED]; PMID 29126285, 26578589, 18971253, 27924024, 17202159
- ABCG1 (ATP binding cassette subfamily G member 1): chromatin immunoprecipitation array, inferred by curator [HTRI, TRED]; PMID 17531812, 17202159, 22900683
- AR: inferred by curator [TRRUST]; PMID 29087512, 22508987
- BRCA1: chromatin immunoprecipitation array, chromatin immunoprecipitation assay, inferred by curator [FANTOM4_via_DoRothEA, GTRD, HTRI, ORegAnno, PAZAR, ReMap, TFactS_via_DoRothea, TRED, TRRUST]; PMID 21701264, 29126285, 16357170, 17001309, 26578589, 20818429 and 11 more
- UMPS: chromatin immunoprecipitation assay, inferred by curator [GTRD, ORegAnno, PAZAR, ReMap, TRED]; PMID 29126285, 26578589, 18971253, 27924024, 17202159
- BACH1 (BTB domain and CNC homolog 1): chromatin immunoprecipitation assay, inferred by curator [GTRD, ORegAnno, PAZAR, TRED]; PMID 17202159, 18971253, 27924024, 26578589
- PRNP: chromatin immunoprecipitation assay, inferred by curator [GTRD, ReMap, TRED]; PMID 29126285, 27924024, 17202159
- PCLAF: chromatin immunoprecipitation array, chromatin immunoprecipitation assay, inferred by curator [GTRD, HTRI, ORegAnno, PAZAR, ReMap, TRRUST]; PMID 29126285, 23593430, 26578589, 18971253, 27924024, 17531812 and 2 more
- RPS8: chromatin immunoprecipitation array, chromatin immunoprecipitation assay, inferred by curator [GTRD, HTRI, ORegAnno, PAZAR, TRED]; PMID 26578589, 18971253, 27924024, 17531812, 17202159, 22900683
- JUN: chromatin immunoprecipitation assay, inferred by curator [ORegAnno, PAZAR, ReMap, TFactS_via_DoRothea, TRED]; PMID 11799067, 29126285, 26578589, 22761861, 18971253, 17202159
- HMGN2: chromatin immunoprecipitation assay, inferred by curator [GTRD, ORegAnno, PAZAR, ReMap, TRED]; PMID 29126285, 26578589, 18971253, 27924024, 17202159
- SLC44A4: inferred by curator [ORegAnno, PAZAR, TRED]; PMID 17202159, 18971253, 26578589
- ASF1B: chromatin immunoprecipitation assay, inferred by curator [GTRD, ORegAnno, PAZAR, ReMap, TFactS_via_DoRothea]; PMID 29126285, 26578589, 22761861, 18971253, 27924024, 17328667
- E2F3: chromatin immunoprecipitation array, chromatin immunoprecipitation assay, inferred by curator [GTRD, HTRI, ORegAnno, PAZAR, ReMap, TRED]; PMID 29126285, 26578589, 18971253, 27924024, 17531812, 17202159 and 1 more
- MAP3K5: chromatin immunoprecipitation assay, electrophoretic mobility shift assay, inferred by curator [GTRD, HTRI, ORegAnno, PAZAR, ReMap, TFactS_via_DoRothea, TRRUST]; PMID 29126285, 26578589, 16512785, 22761861, 18971253, 27924024 and 2 more
- INSIG1: chromatin immunoprecipitation array, chromatin immunoprecipitation assay, inferred by curator [GTRD, HTRI, ORegAnno, PAZAR, ReMap, TRED]; PMID 29126285, 26578589, 18971253, 27924024, 17531812, 17202159 and 1 more
- PLCG1: chromatin immunoprecipitation assay, inferred by curator [GTRD, ORegAnno, PAZAR, ReMap, TRED]; PMID 29126285, 26578589, 18971253, 27924024, 17202159
- FGF7: chromatin immunoprecipitation array, chromatin immunoprecipitation assay, inferred by curator [HTRI, ReMap, TRED]; PMID 17531812, 17202159, 29126285, 22900683
- PDXP: chromatin immunoprecipitation assay, inferred by curator [GTRD, ORegAnno, PAZAR, ReMap, TRED]; PMID 29126285, 26578589, 18971253, 27924024, 17202159
- CKS2: chromatin immunoprecipitation array, chromatin immunoprecipitation assay, inferred by curator [GTRD, HTRI, ORegAnno, PAZAR, ReMap, TRED]; PMID 29126285, 26578589, 18971253, 27924024, 17531812, 17202159 and 1 more
- SAYSD1 (SAYSVFN motif domain containing 1): chromatin immunoprecipitation assay, inferred by curator [GTRD, ORegAnno, PAZAR, ReMap, TRED]; PMID 29126285, 26578589, 18971253, 27924024, 17202159
- DBF4: chromatin immunoprecipitation assay, inferred by curator [GTRD, ORegAnno, PAZAR, ReMap, TRED]; PMID 29126285, 26578589, 18971253, 27924024, 17202159
- RPA3: chromatin immunoprecipitation array, chromatin immunoprecipitation assay, inferred by curator [GTRD, HTRI, TRED]; PMID 17531812, 11799066, 27924024, 17202159, 22900683
- PSMB8: chromatin immunoprecipitation assay, inferred by curator [ReMap, TRED]; PMID 29126285, 17202159
- ORC1: chromatin immunoprecipitation assay, inferred by curator [GTRD, ORegAnno, PAZAR, ReMap, TRED]; PMID 29126285, 26578589, 18971253, 27924024, 17202159
- SYNGR1: chromatin immunoprecipitation assay, inferred by curator [ReMap, TRED]; PMID 29126285, 17202159
- COL4A2: chromatin immunoprecipitation assay, inferred by curator [GTRD, TRED]; PMID 27924024, 17202159
- CBS: inferred by curator [TRED]; PMID 17202159
- RAD54L: chromatin immunoprecipitation assay, inferred by curator [GTRD, ORegAnno, PAZAR, ReMap, TRED]; PMID 29126285, 26578589, 18971253, 27924024, 17202159
- TP73: chromatin immunoprecipitation assay, inferred by curator [ReMap, TRED]; PMID 29126285, 17202159
- TMPO: chromatin immunoprecipitation assay, inferred by curator [GTRD, ORegAnno, PAZAR, ReMap, TRED]; PMID 29126285, 26578589, 18971253, 27924024, 17202159
- NCR2 (natural cytotoxicity triggering receptor 2): inferred by curator [TRED]; PMID 17202159
- GINS1: chromatin immunoprecipitation assay, inferred by curator [GTRD, ORegAnno, PAZAR, ReMap, TRED]; PMID 29126285, 26578589, 18971253, 27924024, 17202159
- CUTC: chromatin immunoprecipitation assay, inferred by curator [GTRD, ORegAnno, PAZAR, TRED]; PMID 17202159, 18971253, 27924024, 26578589
- NFKB2: chromatin immunoprecipitation assay, inferred by curator [GTRD, ORegAnno, PAZAR, ReMap, TRED]; PMID 29126285, 26578589, 18971253, 27924024, 17202159
- NPAT: chromatin immunoprecipitation assay, inferred by curator [GTRD, ORegAnno, PAZAR, ReMap, TFactS_via_DoRothea]; PMID 29126285, 26578589, 22761861, 12665581, 18971253, 27924024
- BECN1 (beclin 1): chromatin immunoprecipitation assay, inferred by curator [GTRD, ReMap, TRED]; PMID 29126285, 27924024, 17202159
- DLEU1: chromatin immunoprecipitation assay, inferred by curator [GTRD, HTRI, ORegAnno, PAZAR, ReMap, TRED]; PMID 29126285, 26578589, 11799066, 18971253, 27924024, 17202159 and 1 more
- RAD51 (RAD51 recombinase): chromatin immunoprecipitation array, chromatin immunoprecipitation assay, inferred by curator [GTRD, HTRI, ORegAnno, PAZAR, ReMap, TRED, TRRUST]; PMID 21701264, 29126285, 17001309, 26578589, 20133863, 11799066 and 6 more
- SIRPA: chromatin immunoprecipitation assay, inferred by curator [GTRD, ORegAnno, PAZAR, TRED]; PMID 17202159, 18971253, 27924024, 26578589
- POLA2: chromatin immunoprecipitation array, chromatin immunoprecipitation assay, inferred by curator [GTRD, HTRI, ORegAnno, PAZAR, ReMap, TRED]; PMID 29126285, 26578589, 18971253, 27924024, 17531812, 17202159 and 1 more
- PCNA: chromatin immunoprecipitation assay, inferred by curator [GTRD, HTRI, ORegAnno, PAZAR, ReMap, TRED]; PMID 17671431, 29126285, 26578589, 18971253, 27924024, 17202159 and 1 more
- EXOSC9: chromatin immunoprecipitation array, chromatin immunoprecipitation assay, inferred by curator [GTRD, HTRI, ORegAnno, PAZAR, ReMap, TRED]; PMID 29126285, 26578589, 18971253, 27924024, 17531812, 17202159 and 1 more
- SPN: inferred by curator [TRED]; PMID 17202159
- HLTF: chromatin immunoprecipitation array, chromatin immunoprecipitation assay, inferred by curator [GTRD, HTRI, ORegAnno, PAZAR, ReMap, TRED]; PMID 29126285, 26578589, 18971253, 27924024, 17531812, 17202159 and 1 more
- TOPBP1: chromatin immunoprecipitation array, chromatin immunoprecipitation assay, inferred by curator [GTRD, HTRI, ORegAnno, PAZAR, ReMap, TRRUST]; PMID 15195143, 29126285, 26578589, 18971253, 27924024, 17531812 and 2 more
- HMMR: chromatin immunoprecipitation assay, inferred by curator [GTRD, ORegAnno, PAZAR, ReMap, TRED]; PMID 29126285, 26578589, 18971253, 27924024, 17202159
- H2AC21: chromatin immunoprecipitation assay, inferred by curator [GTRD, ReMap, TRED]; PMID 29126285, 27924024, 17202159
- PLSCR4: chromatin immunoprecipitation assay, inferred by curator [ReMap, TRED]; PMID 29126285, 17202159
- POLR2D: chromatin immunoprecipitation assay, inferred by curator [GTRD, ORegAnno, PAZAR, ReMap, TRED]; PMID 29126285, 26578589, 18971253, 27924024, 17202159
- YWHAH: chromatin immunoprecipitation assay, inferred by curator [GTRD, ORegAnno, PAZAR, ReMap, TRED]; PMID 29126285, 26578589, 18971253, 27924024, 17202159
- CCND1: chromatin immunoprecipitation assay, inferred by curator [GTRD, ReMap, TFactS_via_DoRothea, TRED, TRRUST]; PMID 7929342, 29126285, 9584162, 22761861, 27924024, 10594784 and 2 more
- EGR4 (early growth response 4): chromatin immunoprecipitation assay, inferred by curator [ReMap, TRED]; PMID 29126285, 17202159
- PRC1 (protein regulator of cytokinesis 1): chromatin immunoprecipitation array, chromatin immunoprecipitation assay, inferred by curator [GTRD, HTRI, ORegAnno, PAZAR, TRED]; PMID 26578589, 18971253, 27924024, 17531812, 17202159, 22900683
- RPS15: chromatin immunoprecipitation assay, inferred by curator [GTRD, ORegAnno, PAZAR, ReMap, TRED]; PMID 29126285, 26578589, 18971253, 27924024, 17202159
- TP53: chromatin immunoprecipitation assay, inferred by curator [GTRD, ReMap, TRED]; PMID 29126285, 27924024, 17202159
- E2F2: chromatin immunoprecipitation array, chromatin immunoprecipitation assay, inferred by curator [GTRD, HTRI, ORegAnno, PAZAR, ReMap, TRED]; PMID 29126285, 26578589, 18971253, 27924024, 17531812, 17202159 and 1 more
- NUCLEOLIN: chromatin immunoprecipitation assay, inferred by curator [GTRD, ORegAnno, PAZAR, TRED]; PMID 17202159, 18971253, 27924024, 26578589
- RRM1: chromatin immunoprecipitation array, chromatin immunoprecipitation assay, inferred by curator [GTRD, HTRI, ORegAnno, PAZAR, ReMap, TRED]; PMID 17671431, 29126285, 26578589, 18971253, 27924024, 17531812 and 2 more
- ITGB3BP: chromatin immunoprecipitation assay, inferred by curator [GTRD, ORegAnno, PAZAR, ReMap, TRED]; PMID 29126285, 26578589, 18971253, 27924024, 17202159
- KLK3: inferred by curator [TRED]; PMID 17202159
- MCM8: chromatin immunoprecipitation array, chromatin immunoprecipitation assay, inferred by curator [GTRD, HTRI, ORegAnno, PAZAR, ReMap, TRED]; PMID 29126285, 26578589, 18971253, 27924024, 17531812, 17202159 and 1 more
- PDXK: chromatin immunoprecipitation assay, inferred by curator [GTRD, ORegAnno, PAZAR, ReMap, TRED]; PMID 29126285, 26578589, 18971253, 27924024, 17202159
- TOP1 (DNA topoisomerase I): chromatin immunoprecipitation array, chromatin immunoprecipitation assay, inferred by curator [GTRD, HTRI, ORegAnno, PAZAR, ReMap, TRED]; PMID 29126285, 26578589, 18971253, 27924024, 17531812, 17202159 and 1 more
- OGFR: inferred by curator [ORegAnno, PAZAR, TRED]; PMID 17202159, 18971253, 26578589
- SMC2: chromatin immunoprecipitation array, chromatin immunoprecipitation assay, inferred by curator [GTRD, HTRI, ORegAnno, PAZAR, ReMap, TRED]; PMID 29126285, 26578589, 18971253, 27924024, 17531812, 17202159 and 1 more
- APLN: inferred by curator [TRED]; PMID 17202159
- GABPA: chromatin immunoprecipitation assay, inferred by curator [GTRD, ORegAnno, PAZAR, TRED]; PMID 17202159, 18971253, 27924024, 26578589
- KIF4A: chromatin immunoprecipitation assay, inferred by curator [GTRD, ReMap, TRED]; PMID 29126285, 27924024, 17202159
- TFAP2C: chromatin immunoprecipitation assay, inferred by curator [GTRD, TRED]; PMID 27924024, 17202159
- MCM7: chromatin immunoprecipitation array, chromatin immunoprecipitation assay, inferred by curator [GTRD, HTRI, ORegAnno, PAZAR, ReMap, TFactS_via_DoRothea]; PMID 29126285, 14990995, 26578589, 22761861, 18971253, 27924024 and 2 more
- SUPT4H1: chromatin immunoprecipitation array, chromatin immunoprecipitation assay, inferred by curator [GTRD, HTRI, TRED]; PMID 17531812, 27924024, 17202159, 22900683
- CDC45: chromatin immunoprecipitation assay, inferred by curator [GTRD, ORegAnno, PAZAR, ReMap, TRED]; PMID 29126285, 26578589, 18971253, 27924024, 17202159
- MAP3K7: chromatin immunoprecipitation array, chromatin immunoprecipitation assay, inferred by curator [GTRD, HTRI, ORegAnno, PAZAR, ReMap, TRED]; PMID 29126285, 26578589, 18971253, 27924024, 17531812, 17202159 and 1 more
- RPS3A: chromatin immunoprecipitation assay, inferred by curator [GTRD, ReMap, TRED]; PMID 29126285, 27924024, 17202159
- MCM5: chromatin immunoprecipitation array, chromatin immunoprecipitation assay, inferred by curator [GTRD, HTRI, ORegAnno, PAZAR, ReMap, TFactS_via_DoRothea, TRED]; PMID 11799067, 29126285, 26578589, 22761861, 18971253, 27924024 and 3 more
- MED21: chromatin immunoprecipitation assay, inferred by curator [GTRD, ReMap, TRED]; PMID 29126285, 27924024, 17202159
- SRRM2: chromatin immunoprecipitation assay, inferred by curator [GTRD, ORegAnno, PAZAR, ReMap, TRED]; PMID 29126285, 26578589, 18971253, 27924024, 17202159
- RFC3: chromatin immunoprecipitation array, chromatin immunoprecipitation assay, inferred by curator [GTRD, HTRI, ORegAnno, PAZAR, ReMap, TRED]; PMID 29126285, 26578589, 18971253, 27924024, 17531812, 17202159 and 1 more
- HPGD: chromatin immunoprecipitation assay, inferred by curator [GTRD, TRED]; PMID 27924024, 17202159
- RPS4X: chromatin immunoprecipitation assay, inferred by curator [GTRD, ORegAnno, PAZAR, ReMap, TRED]; PMID 29126285, 26578589, 18971253, 27924024, 17202159
- POLR2F: inferred by curator [TRED]; PMID 17202159
- ANTKMT: chromatin immunoprecipitation assay, inferred by curator [GTRD, ORegAnno, PAZAR, ReMap, TRED]; PMID 29126285, 26578589, 18971253, 27924024, 17202159
- VHL: chromatin immunoprecipitation assay, inferred by curator [GTRD, ORegAnno, PAZAR, TRED]; PMID 17202159, 18971253, 27924024, 26578589
- RFC2: chromatin immunoprecipitation assay, inferred by curator [GTRD, ORegAnno, PAZAR, ReMap, TRED]; PMID 29126285, 26578589, 18971253, 27924024, 17202159
- ZNF224: chromatin immunoprecipitation assay, inferred by curator [GTRD, ReMap, TRED]; PMID 29126285, 27924024, 17202159
- SRSF8: chromatin immunoprecipitation assay, inferred by curator [GTRD, ReMap, TRED]; PMID 29126285, 27924024, 17202159
- BARD1: chromatin immunoprecipitation array, chromatin immunoprecipitation assay, inferred by curator [GTRD, HTRI, ORegAnno, PAZAR, ReMap, TRED]; PMID 29126285, 26578589, 18971253, 27924024, 17531812, 17202159 and 1 more
- XRCC2 (X-ray repair cross complementing 2): chromatin immunoprecipitation array, chromatin immunoprecipitation assay, inferred by curator [GTRD, HTRI, ORegAnno, PAZAR, ReMap, TRED]; PMID 29126285, 26578589, 18971253, 27924024, 17531812, 17202159 and 1 more
- BIRC5: chromatin immunoprecipitation array, chromatin immunoprecipitation assay, inferred by curator [GTRD, HTRI, ORegAnno, PAZAR, ReMap, TRED, TRRUST]; PMID 17671431, 29126285, 26578589, 18971253, 27924024, 18504435 and 4 more
- AURKB: chromatin immunoprecipitation assay, inferred by curator [GTRD, ORegAnno, PAZAR, ReMap, TRED, TRRUST]; PMID 29126285, 26578589, 15033491, 18971253, 27924024, 17202159 and 1 more
- IL2RA: inferred by curator [TRED]; PMID 17202159
- KRT19: chromatin immunoprecipitation assay, inferred by curator [ReMap, TRED]; PMID 29126285, 17202159
- PRPSAP1: chromatin immunoprecipitation array, chromatin immunoprecipitation assay, inferred by curator [GTRD, HTRI, ORegAnno, PAZAR, ReMap, TRED]; PMID 29126285, 26578589, 18971253, 27924024, 17531812, 17202159 and 1 more
- MLH1: chromatin immunoprecipitation array, chromatin immunoprecipitation assay, inferred by curator [GTRD, HTRI, ORegAnno, PAZAR, ReMap, TRED]; PMID 29126285, 26578589, 18971253, 27924024, 17531812, 17202159 and 1 more
- HNRNPD: chromatin immunoprecipitation assay, inferred by curator [GTRD, ORegAnno, PAZAR, ReMap, TRED]; PMID 29126285, 26578589, 18971253, 27924024, 17202159
- HRH3: chromatin immunoprecipitation assay, inferred by curator [GTRD, ReMap, TRED]; PMID 29126285, 27924024, 17202159
- PLK4: chromatin immunoprecipitation array, chromatin immunoprecipitation assay, inferred by curator [GTRD, HTRI, ORegAnno, PAZAR, ReMap, TRRUST]; PMID 29126285, 26578589, 18971253, 27924024, 24071582, 17531812 and 2 more
- CALM3: chromatin immunoprecipitation array, chromatin immunoprecipitation assay, inferred by curator [GTRD, HTRI, ORegAnno, PAZAR, ReMap, TRED]; PMID 29126285, 26578589, 18971253, 27924024, 17531812, 17202159 and 1 more
- IFNAR2: chromatin immunoprecipitation assay, inferred by curator [GTRD, ORegAnno, PAZAR, ReMap, TRED]; PMID 29126285, 26578589, 18971253, 27924024, 17202159
- PTGS2 (prostaglandin-endoperoxide synthase 2): chromatin immunoprecipitation assay, inferred by curator [ORegAnno, PAZAR, ReMap, TRED]; PMID 29126285, 17202159, 18971253, 26578589
- KLF10: chromatin immunoprecipitation assay, inferred by curator [GTRD, ORegAnno, PAZAR, ReMap, TRED]; PMID 29126285, 26578589, 18971253, 27924024, 17202159
- PIM2: chromatin immunoprecipitation assay, inferred by curator [ORegAnno, PAZAR, ReMap, TRED]; PMID 29126285, 17202159, 18971253, 26578589
- CFAP20: chromatin immunoprecipitation array, chromatin immunoprecipitation assay, inferred by curator [GTRD, HTRI, ORegAnno, PAZAR, ReMap, TRED]; PMID 29126285, 26578589, 18971253, 27924024, 17531812, 17202159 and 1 more
- PPIA: chromatin immunoprecipitation assay, inferred by curator [GTRD, ORegAnno, PAZAR, ReMap, TRED]; PMID 29126285, 26578589, 18971253, 27924024, 17202159
- ACTG1: chromatin immunoprecipitation array, chromatin immunoprecipitation assay, inferred by curator [GTRD, HTRI, ORegAnno, PAZAR, TRED]; PMID 26578589, 18971253, 27924024, 17531812, 17202159, 22900683
- LGALS1: chromatin immunoprecipitation assay, inferred by curator [GTRD, ORegAnno, PAZAR, ReMap, TRED]; PMID 29126285, 26578589, 18971253, 27924024, 17202159
- TRIB3: chromatin immunoprecipitation assay, inferred by curator [GTRD, ReMap, TRED]; PMID 29126285, 27924024, 17202159
- SLC10A3: chromatin immunoprecipitation assay, inferred by curator [GTRD, ReMap, TRED]; PMID 29126285, 27924024, 17202159
- ANLN: chromatin immunoprecipitation assay, inferred by curator [GTRD, ORegAnno, PAZAR, ReMap, TRED]; PMID 29126285, 26578589, 18971253, 27924024, 17202159
- FPGT: chromatin immunoprecipitation assay, inferred by curator [GTRD, ReMap, TRED]; PMID 29126285, 27924024, 17202159
- ID3 (inhibitor of DNA binding 3): chromatin immunoprecipitation array, chromatin immunoprecipitation assay, inferred by curator [GTRD, HTRI, ORegAnno, PAZAR, ReMap, TRED]; PMID 29126285, 26578589, 18971253, 27924024, 17531812, 17202159 and 1 more
- WEE1: chromatin immunoprecipitation array, chromatin immunoprecipitation assay, inferred by curator [GTRD, HTRI, ORegAnno, PAZAR, ReMap, TRED]; PMID 29126285, 26578589, 18971253, 27924024, 17531812, 17202159 and 1 more
- MYCN: inferred by curator [TRED]; PMID 17202159
